# diphosphoinositol-polyphosphate diphosphatase activity

Organism: Bos taurus
Source: Gene Ontology annotations
Aspect: molecular function
Evidence codes: IEA electronic annotation; ISS sequence or structural similarity

Catalysis of the reaction: diphospho-1D-myo-inositol polyphosphate + H2O = 1D-myo-inositol polyphosphate + phosphate.

Genes annotated directly (3):
- NUDT10 (nudix (nucleoside diphosphate linked moiety X)-type motif 10): enables, IEA; ISS
- NUDT4 (nudix hydrolase 4): enables, IEA
- NUDT3 (nudix hydrolase 3): enables, IEA; ISS

Identifier: GO:0008486
Synonyms: diphospho-myo-inositol-polyphosphate diphosphohydrolase activity; diphosphoinositol polyphosphate phosphohydrolase activity; diphosphoinositol-polyphosphate phosphohydrolase activity
Parent terms: is a pyrophosphatase activity
Child terms with annotated genes: inositol diphosphate tetrakisphosphate diphosphatase activity (1); inositol bisdiphosphate tetrakisphosphate diphosphatase activity (1); inositol diphosphate pentakisphosphate diphosphatase activity (2)
